# AMPA glutamate receptor activity

Organism: Caenorhabditis elegans
Source: Gene Ontology annotations
Aspect: molecular function
Evidence codes: ISS sequence or structural similarity

An ionotropic glutamate receptor activity that exhibits fast gating by glutamate and acts by opening a cation channel permeable to sodium, potassium, and, in the absence of a GluR2 subunit, calcium.

Genes annotated directly (1):
- glr-1 (Glutamate receptor 1): enables, ISS PMID:7477293

Identifier: GO:0004971
Synonyms: alpha-amino-3-hydroxy-5-methyl-4-isoxazole propionate selective glutamate receptor activity; AMPA receptor activity
Parent terms: is a glutamate-gated receptor activity
